# cardiolipin acyl-chain remodeling

Organism: Mus musculus
Source: Gene Ontology annotations
Aspect: biological process
Evidence codes: IBA biological aspect of ancestor; IEA electronic annotation; ISO sequence orthology; ISS sequence or structural similarity; TAS traceable author statement

Remodeling the acyl chains of premature (de novo synthesized) cardiolipin (1,3-bis(3-phosphatidyl)glycerol), through sequential deacylation and re-acylation reactions, to generate mature cardiolipin containing high-levels of unsaturated fatty acids.

Genes annotated directly (5):
- Pla2g6 (phospholipase A2, group VI): acts upstream of or within, ISO | involved in, ISS; IBA; ISO; IEA
- Hadha (hydroxyacyl-CoA dehydrogenase trifunctional multienzyme complex subunit alpha): involved in, ISS; IEA; ISO
- Lclat1 (lysocardiolipin acyltransferase 1): involved in, TAS PMID:15152008
- Spata18 (spermatogenesis associated 18): acts upstream of or within, ISO
- Tafazzin (tafazzin, phospholipid-lysophospholipid transacylase): acts upstream of or within, ISO | involved in, ISS; IBA; ISO

Identifier: GO:0035965
Synonyms: cardiolipin acyl-chain remodelling
Parent terms: is a cardiolipin metabolic process
